intestine
Homo sapiens, Harmonizome dataset GeneRIF Biological Term Annotations

The tubular part of the alimentary canal that extends from the stomach to the anus. (BRENDA Tissue and Enzyme Source Ontology, BTO_0000648)

Set type: biological term
Association: gene-biological term associations from literature-supported statements describing functions of genes
Measurement: association by literature curation

Genes (236):
MLH1, PPARG, ABCA1, GAST, IL1RN, SLC17A8, CTNNB1, NPSR1, CDX2, HTR3C, BNIP3, NKX2-2, ROR2, REG3G, MAST4, CMBL, OR51E1, SATB2, CD4, PCSK9, UGT1A10, ABCB1, MKI67, HES1, SLC26A6,
CEBPA, CFTR, PCSK1, CYP3A4, ABCG5, MAPK3, LBP, BAX, GHRL, TGFB1, VEGFA, NOS2, SLC5A6, NR1H4, HMOX2, SLCO1C1, NR1I3, GDPD1, LGALS9, GSTA1, CREM, CASR, SLC43A2, ALPI, UGT2B7,
ITGAE, PTPN2, MGAM, KISS1, TNFRSF13B, ANXA4, SLC29A2, FCGR1A, JAG1, SULT1C3, EPO, STAT5B, SLC52A3, FCGRT, IRF1, PPARA, CES2, MIR143, TRPV6, HTR3D, PNMA2, PIGR, DAB2, HAMP, NPC1L1,
ADCYAP1, SKIC3, GPR15, VSIG4, ICOS, CCNT1, TGM2, TFF3, CD36, HNF4A, MICA, CASP3, CDH1, ANGPTL4, MYD88, F2RL1, APOA1, GAL, LDLRAP1, STAT3, KRAS, MLN, UGT1A, LEPR, ACAT2,
MMP2, SST, SLC26A3, CXCL3, PIK3CA, TLR2, KLF4, OGG1, TPSAB1, CD1D, CYP3A5, SLC2A5, IL10RA, IL1B, KLHL1, ATP7A, RARRES2, PDGFRA, IL11, APC, MUC3A, AQP10, TNFSF10, APOA5, MUC2,
KLC3, HTR3E, PMCH, MGAT2, HSPA5, LCN2, CCL25, MT-ND5, NR5A2, HSD11B2, LCT, ITGB7, DDIT3, CCR9, LDLR, VIP, PPY, SELP, GZMB, APOM, SLC25A23, SOX9, FIBCD1, TGFB3, AKR1B10,
DEFA5, TRPM6, TNF, MAPK1, HNF1A, MMP9, SLC6A9, SLC6A4, MADCAM1, NOD2, HIF1A, FEV, ABCG2, UGT2A1, TGFB2, CDH17, NUMB, DNMT3B, FFAR2, IL18, NHERF4, LIPG, MOGAT2, GSTA2, DCLK1,
ACSL5, ITLN1, TNFSF13, EPB41L3, CCK, S100A4, PYY, UGT2A3, AKT1, SLC39A4, PON2, PNP, HEPH, CDKN1B, G6PC1, FGF23, IFNG, UGT1A1, BMP2, CYP27A1, CPS1, F9, OLFM4, ATOH1, KIT,
IL10RB, HSD11B1, TNFRSF17, ABCC2, LIPH, STAT1, RHOU, SLC15A1, SOAT2, FABP2, CES1, NR1I2, NPY, PRSS33, SLC46A1, PRF1, ENPP7, SCARB1, CREBBP, EGFR, SOAT1, PRSS3, IL15, MSH2, SLC11A2,
PIK3CG, DGAT1, CYP2J2, UGT2A2, QRFP, IGF2BP1, IL4, CYP1A1, CYP2C19, CD44, CCR5
